# Nose Symptoms

Organism: Homo sapiens
Source: Harmonizome dataset DisGeNET Gene-Phenotype Associations
Set type: phenotype
Association: gene-phenotype associations curated from genetic association studies
Measurement: genetic association by data aggregation from genome-wide association and other genetic association studies

Genes (18):
CRH, HDC, IL6, IL4, STAT3, DMBT1, IL27, HRH1, RNASE3, VEGFA, NRG1, IFNG, IL17D, CXCL8, IL33, ECSCR, RSPH4A, IL3

Link: https://www.disgenet.org/browser/0/1/0/C0231918
